Organism: Mus musculus (genes given as human orthologs)
Source: Harmonizome dataset Allen Brain Atlas Adult Mouse Brain Tissue Gene Expression Profiles
Set type: tissue
Association: gene-tissue associations by differential expression of gene across tissues
Measurement: gene expression by in situ hybridization

High expression (667):
NRL, CLEC1A, RNF215, MGRN1, ZNF827, ASAH1, FYTTD1, DLL4, MICAL2, MIER3, ASB12, UQCC6, ZIC3, ADSS2, GPER1, PLIN2, TSC1, XPO5, SUMO3, ZNF846, CHRNB1, ASB2, NUP98, LEPROT, BHMT2,
SAT2, PAX4, PSMF1, S1PR3, GLIPR2, MAD1L1, CFDP1, UPF3A, ZFHX4, APOA5, PSEN1, TCIRG1, SMARCAL1, TASL, FZR1, DCHS1, SLC22A17, HPRT1, ING1, GPBP1L1, MFAP5, IL4R, TBX6, PNMA8B, ATP13A2,
CCDC43, POU3F2, LASP1, HOXA5, TAAR9, MAN1B1, STAB2, IL12RB1, MISO1, NDRG2, LRRC8E, XPNPEP2, MSMO1, CCDC154, IGSF23, STX2, RAB28, FOXO4, PRRC2C, RNF168, ATG14, PRKAR1A, AIFM2, PIKFYVE, NYNRIN,
BIVM, ADAD2, IFT74, LIN52, MGAM, TAS2R46, LSP1, CAMTA1, NTRK3, ACSL3, EHD4, WIF1, VRTN, CST7, CHM, SDR16C5, TSPAN31, FBXO7, PDE3B, FAAP20, GABRR2, TXN, MARCHF10, KIRREL2, LRRC34,
TMCO5A, OSBPL1A, PIK3C3, CLN8, GPX5, MYBPC3, HELT, NUS1, MVD, POGLUT1, C12orf56, CACUL1, ABCA9, KLF1, SLC35G2, MED30, PHF6, CIMIP2B, HOXA2, STX12, TYW3, DEFB116, USP33, PLEKHM2, PCSK4,
ITPKB, ARRB2, RGN, AP1G1, CNDP2, NPFF, RUSF1, IRAK4, SMIM23, PKD1L2, YWHAG, NXT2, USP29, INTS11, G6PC3, TAGLN2, CACNA2D4, CDK10, TMEM43, IGFBP3, NR1I3, PARN, KLKB1, SEMA6D, ZNF251,
A4GALT, GATA1, EP300, GEMIN5, CAPRIN2, LOXL2, USP22, HEXA, RMDN3, FASTKD2, VGF, TAF15, IST1, RHBDF1, KDM2A, GHR, FAM217A, SLC23A3, BICD1, ARHGEF10L, PGPEP1L, NFATC2IP, RLIG1, HOXB5, WDR70,
RRM2B, ZNF704, OLIG3, DCUN1D5, UQCRFS1, HIF1A, CTDP1, HOXB2, HOXC5, POR, RASGRF1, ACBD4, EVL, PACSIN3, ACP1, COMMD8, PCDHA7, ANGPTL6, CELSR1, NUDT18, IPO8, DCUN1D4, WDR77, KLHDC2, ANKRD61,
DNAAF9, AP2A2, C1GALT1C1, RBPJL, WFIKKN1, DNAJC9, AP2A1, SNX3, ZMYM4, TM9SF2, GGN, SCGN, RACK1, MSGN1, ZBTB4, ZFX, TBC1D4, NMRAL1, CRISPLD2, MAVS, RBMS3, PIGQ, NUB1, MPHOSPH8, SNRPA1,
FOXI2, PTOV1, SPAG9, CHID1, OR10C1, CPN2, CCL11, LCMT2, CST3, SLC34A2, NOP10, MRPS6, LMX1A, CNGB3, IPMK, TIMM8B, USP5, CCDC82, TMEM35A, UBFD1, IL15RA, FASN, FECH, NDUFA8, SST,
NRP2, ART5, F11R, LY6G6C, BRCA1, RAB7A, FARSB, UBXN7, EBF3, NXF1, CAPNS1, OAT, SMARCA2, HOXC4, GAN, EVX1, TMEM252, ZFTRAF1, UHMK1, CEP164, RIT2, HSP90B1, TRABD, KLHL14, ACIN1,
SHOC2, ACAT1, KMT2A, LRP1B, TAFA5, SLC8A3, FANCA, CERS5, LHFPL3, PTPRS, CREB3L2, SLC25A40, NSDHL, KAT5, EMC8, PHOX2A, CA5A, CBY2, NAE1, HYPK, C11orf58, KRT35, DDX46, PPP2R3C, SLC35B1,
DRAP1, SLC35A5, BPIFA3, OR51E1, BLTP1, FDPS, MPP1, BRSK1, FAR1, HAUS1, HDGFL3, FADS1, CAPN7, SCOC, PAIP2, MRPS7, HMMR, TTC27, RGS10, TTC34, ZNF773, KCNA7, PRKAR1B, CLASP2, GALNT12,
VPS35L, SAXO1, KLHL34, DMXL1, A2M, MRPL22, ZFTA, IFT140, PKD1L3, ST8SIA4, NDUFA10, PAX7, ARHGEF10, TGFBR3, NMU, JAK3, IFT81, URGCP, SLC6A13, MTA3, AVIL, ETNK1, BCLAF1, HMX3, CDC5L,
PIGB, GPR75, MYPOP, APOOL, WDFY3, ATP6V1B2, MSL1, IZUMO1R, KRT32, TMEM106A, DDX11, TXNL4B, DNTTIP2, DYNLT3, LEMD3, PHGDH, IFTAP, XRN1, FAM163A, TPD52L2, HNRNPC, GIGYF1, MYF5, APLN, CCT6A,
SSR2, BICDL1, CBFA2T2, ATAD5, NPR3, OR51S1, PLEKHS1, CACNA2D2, GREB1L, PAX1, SLC39A6, KMT5A, MYO7A, TSTD2, SMCO1, EIF3D, AGR2, TRPV1, GHSR, MARS1, ACACA, PPFIBP2, DSC2, GLT1D1, SLC71A1,
SLC39A11, ZCCHC12, STRN3, RIC8A, SUCNR1, TUBB1, OLR1, ETV3, RPL4, PGRMC1, KIAA2013, LRCH2, KPNB1, NEURL4, HDHD3, CD80, PRPF3, ATG16L2, UBE2L3, VCP, PCDHGB1, RASGRP3, LGALS4, RGS17, PLEKHG2,
ARFGEF3, HAUS6, TSPO, CDKN2A, JAG2, SLC24A4, SYF2, TCFL5, C2CD4A, TNNT2, ZNF25, USPL1, LRRC19, POLR2M, LRRIQ4, BATF2, DAO, LOC728392, SIGLEC9, CEP170, YWHAZ, GREM2, UBE2Z, TMOD3, LTBR,
KARS1, HYAL2, DNTTIP1, KCNK18, CHCHD4, GRIP2, BPNT2, ADAM32, AKAP3, RPL30, TRPV6, KLHL9, TAFAZZIN, BMPR1B, ATP6V0E2, SELENOI, CLUH, FAM174A, KCNA5, SLC5A7, MET, CTNNBIP1, XKR5, TSHB, ELAVL1,
PBDC1, CD3E, EEF1AKMT1, GPI, PBRM1, MFSD2B, SLC13A2, PMPCA, ATP2C2, SUPT16H, PGP, AGTPBP1, G6PD, PLEKHN1, NICN1, STX16, CCT8, EIF3K, AMIGO1, GORASP1, PAFAH1B3, SLC35D1, SARAF, GPATCH11, PTDSS1,
MGAT4A, TP53BP1, MKRN3, TMED5, DHX37, GFRAL, PSMD12, MAP2K7, PEG3, HERPUD1, ERO1A, HYLS1, ABCC9, TLE6, IDO1, COL8A1, CDC42BPB, KCP, CLINT1, GORASP2, TMEM61, ESF1, PGD, YTHDC2, ITGAX,
STIP1, TRIM26, PRKAR2A, GPRIN2, KCNJ1, ANKUB1, TXNRD3, TMEM192, C16orf86, LHX1, ARL4C, B4GALNT2, WDR73, INTU, RPSA, AIF1, PSMB6, GRB2, ZNF750, PSMD1, IFT22, SLC7A11, OPHN1, DNMT3B, CEP68,
DDX20, LOC100129361, LMOD3, COPS7A, MGAT2, ZNF341, AMPH, PIK3CB, REM1, CAPN5, WFDC8, TMEM247, INSRR, ITGA11, KCNA10, SALL3, SLC5A9, ZBTB7C, DRAXIN, TBX10, SAMHD1, FSTL3, NIPSNAP1, PIGX, KIF26A,
HOXB3, C1orf52, VWF, TCF25, RDH16, F11, CFAP58, TMX1, PABPC5, C1orf53, SPINT4, AURKAIP1, ATXN1, MOV10L1, ZNF382, ZEB1, NTN3, HMGB4, MED19, MYOT, FKBP15, MAP4K4, TYK2, FAM170A, TYMP,
APCS, MAFK, UNCX, MCTS1, TAS2R38, NPFFR2, ADPRH, TNFSF14, CSTF2T, SNX17, PHC3, SNRNP40, SHISA5, LCN6, UBAP2, MAPK3, HOXA4, KLF6, COPS6, STK17B, HYKK, MTHFD2L, HPS6, DNAJB14, PAM,
FOXD2, RPS16, SLC27A2, ZSCAN5B, LIN54, DDX49, TBX21, TNFSF8, PSMD8, MUL1, PRPH2, LHFPL2, TMEM39A, TYMS, GAL, EID1, BMPR2, HPCAL1, TMEM225, CNEP1R1, ARHGAP29, CWC25, GSTM2, HAGHL, GDF10,
DNAJC6, BPIFB2, CDH7, SEC31B, EIF5, SRI, LY6G6D, GAB2, SUCLG1, MKNK2, DCUN1D3, SLURP1, YIPF7, CCT4, USP34, R3HDML, CDH1

Low expression (547):
ABHD16A, PADI6, MELTF, CCNB1, MED27, RMND1, SPP2, CDC42EP1, NCK2, TEX13A, EMC3, COG2, MRPL30, C17orf58, CNOT10, GAST, HSD3B2, TMBIM6, MRPL36, DLG3, NXT1, RHEBL1, RIOK2, ATP1B1, SMPD4,
PSMB8, UBE2H, MPG, AKAP10, CCDC77, AVPI1, EXOSC7, GSTCD, NIPAL2, KCNK10, ABHD17C, REEP3, UTP4, SLC16A9, EFCAB5, DNAJB11, RNASEK, CAAP1, CHAC2, PAFAH1B2, TLCD4, DEGS2, RAB27A, SHMT1, UHRF1,
FAM20B, GIN1, TARS1, GTF2H1, ABRAXAS1, TRAFD1, NONO, AMACR, GAMT, GTF2F2, SDHC, MTMR10, ANXA13, HEATR1, CENPM, MCPH1, WFIKKN2, LTV1, LPAR4, TSPYL1, PECR, COX7A2, TGM4, RNF180, MISP,
SASS6, HSD17B4, EIF3B, TXNDC11, MCM5, STIM1, ARHGEF2, SNRNP70, IGF2BP1, TMEM168, HRAS, RAB24, BROX, ZSWIM1, RNPEPL1, JADE1, MMADHC, SIRT3, PRR12, CORT, WASHC3, TDRD3, YIPF4, BCL2L14, FERMT1,
EDF1, METTL8, ACTG1, RPS15, COMT, SCLY, AIRIM, LYRM2, ACP2, POGLUT2, SGCE, DNAAF5, KANSL1, NUDC, MRPS16, RPAP2, CXCL17, GLE1, TMEM161B, ESM1, LMBR1, GNPAT, PAN3, PHF14, YIPF5,
CCNG1, ARSK, MCOLN2, RNF121, SFSWAP, AUP1, PEX3, TUBG2, SMC5, SAV1, TAF6L, FBXO45, DYNC1LI1, FANCE, KMT5B, PRKRIP1, FIS1, MICAL2, RSU1, DPAGT1, PHLDA1, ACCS, ISCA1, RGMB, CA4,
WAC, ZNF644, N4BP2L2, NXNL1, NABP2, PIK3R6, SULT1B1, TSPAN9, NUDT1, LEFTY1, PAPOLG, CBX2, BCL2L2, VTI1B, SLC15A2, PNRC1, MTIF2, XXYLT1, TRIR, ASPDH, CPT1C, QPCT, BLK, DHRS11, ITGAE,
LITAF, BHLHA15, TBC1D10B, TENM4, MDFI, NCSTN, PUM3, SDS, PDC, VMA22, TOR1B, GATA5, ZFYVE1, AMBN, MYG1, REXO2, FUBP1, KRAS, SNTG2, MIOX, TM9SF1, POMGNT1, TAGAP, VMAC, SERPINA1,
ZFAND6, MRPL12, THOC1, HINT3, DHX30, ECT2, HOOK2, HINFP, PLEKHF1, ERC2, PUM1, NLRP5, KATNAL1, ELOVL3, RHOU, CNOT1, FAHD1, FAM180A, NEIL3, STAMBP, ATAD1, NOP16, EPM2AIP1, SLC30A4, COMMD3,
GLB1, GTF2E2, GRHL1, USP21, SAR1A, SENP3, STAT6, MYF6, RNF2, GUK1, ASPNAT, BRMS1L, PHTF2, CTSA, CUL2, FBXO32, FARS2, PLPPR5, ELL, GSX2, CDC42EP2, PRPF19, ZNF2, SPATS2, ARF6,
OR1B1, PHAF1, GPS2, RPUSD1, MYH4, CD40, NANS, WDR45B, SUGP2, AZGP1, TRMT10C, EPN2, DCAKD, WDR5, BCO1, HNRNPDL, ERP44, FEZF2, ATG10, VPS37C, CHSY1, CMSS1, GCA, SNX11, B3GNT3,
MRPS17, RNF141, C11orf24, FHIP2B, ARCN1, HEATR6, UBL7, SULT1C2, FMO2, TSLIG3C, NUP88, OIP5, MRPL33, SNRNP25, RAD54L, CD86, RBM6, FANCI, TWSG1, MAST3, MIOS, RBKS, PIGN, DARS2, TBCK,
MORC1, ZFP42, ALG3, BRIX1, NUDT2, DYNLRB2, ZNF410, CRTC2, CCDC22, FAM178B, LOXL3, DERL1, NDUFB9, XPO1, OSBPL6, UBE4A, SERBP1, KAT2A, AGPAT5, GNB1, ST6GAL2, UBE2I, KRT13, C1orf54, TMEM39B,
PROC, BTBD6, C6orf62, NCKAP5, UBE2A, TMCO6, TCL1A, CSNK2A1, TLR6, R3HDM2, GPR34, ZBTB2, GSTM5, AIF1L, FLCN, TSPAN7, RCE1, ITGAV, TP53RK, GTF3A, POLR2H, CILK1, IDNK, HOMER2, EPHA5,
RP1L1, CTSE, LZIC, ZNF473, IL18, RNFT1, GYPC, ERLEC1, GPS1, BCL2L10, RHOBTB2, GP1BA, RNF122, C14orf39, SYS1, DSN1, EPS8L2, ARMC7, CAPG, PLSCR3, KRIT1, PGLYRP1, UBE2M, TRPT1, CLSPN,
APIP, MLF2, METAP1D, RABL2A, PHF12, USP24, UQCRC2, ZDHHC6, CINP, ZFP28, ECHDC1, IPO13, LOX, RNF8, ZNF275, KIFAP3, SBNO2, KMT5C, MAFB, MUC20, BTG2, RTN4RL1, SPTAN1, RTP4, HYAL1,
CHD1, RNF144B, DCDC2, ENOX1, FKBP1A, CNOT4, WDR91, SLC30A8, LSM14A, HSD17B13, MMP12, CYP1A2, FEZ1, APPBP2, TSSK2, CHCHD6, SERPINB4, CARM1, LRRC40, SENP6, ZNF22, SH3GL2, AAMP, F3, RNASE11,
SLC50A1, NCBP3, ZMYND11, SSR3, RANBP9, SKA2, RRP7A, BORCS7, CD247, FBH1, DOK3, SELENOW, TBC1D13, RITA1, ISG20, CDCA3, EGR4, METAP2, SEC63, F2RL1, SH3BP2, ACSM2A, ARR3, CCDC59, EEF1G,
SLC25A35, MRPS31, SRPX2, C10orf53, RPE, SETD4, FNDC7, MPRIP, DAP3, MTFR1L, MEPCE, AP5M1, ANKRD49, PES1, SRRT, EIF4ENIF1, GBP7, SH3RF2, CZIB, PICALM, RNF43, VPS8, GNL3, FANK1, LRRK2,
NPEPPS, SLC41A2, MBL2, DCTN5, SSX2IP, PHKA2, SLFN5, ARAF, TBC1D22A, CREB3, KCNK16, XRCC2, ATP5PD, BZW1, CCKBR, GGT7, SRSF6, CCDC181, BSPRY, C19orf47, METTL25B, ANKMY2, IFIT1B, NEXN, NME7,
LECT2, SLC39A13, UCP2, NCKAP1L, NAGPA, DDI2, HBS1L, XCR1, RNPC3, EXOC4, TUBGCP5, MED29, BKGD, EIF2B4, CORO1A, TMT1B, CRY2, MYPN, NSUN4, ARMCX2, NTMT1, RIPK2, FEM1A, CASP16P, SPTLC1,
VPS45, AGER, KDM3A, CGRRF1, FAM110A, DNAJC4, ZNF169, TRAM1, CALHM2, GNMT, MICOS13, SCP2, PSMD10, SLITRK5, CCN4, ARIH2, ANGEL2, POLE3, SPRED1, CYP3A5, CALML5, GRIK4

Gene list: Parasolitary nucleus
